MSapapp
Caenorhabditis elegans, Alliance of Genome Resources curated wild-type expression

embryonic cell

Identifier: WBbt:0006492
Parent terms: is a embryonic cell

Genes expressed here (3):
- egl-18 (Putative transcription factor egl-18): (Nematoda Life Stage, in situ reporter) PMID:11532911
- elt-6 (Transcription factor elt-6): (Nematoda Life Stage, in situ reporter) PMID:11532911
- hlh-2 (Helix-loop-helix protein hlh-2): (Nematoda Life Stage, immunohistochemistry) PMID:9187144
